# CLK2 (CDC like kinase 2)

Organism: Homo sapiens
Source: KEA3, The Kinase Library library
Content: substrates predicted from peptide-array kinase motifs

Predicted substrates (658):
ABLIM1, ACIN1, ACSS2, ADGRG1, ADRB1, AEBP2, AFF4, AHDC1, AHNAK, AKAP12, AKAP17A, AKNA, ALYREF, AMPH, ANK1, ANKRD17, ANKRD33B, ANKRD34A, ANKRD6, ANKZF1, ANLN, ANO6, ANO8, APC, ARGLU1,
ARHGAP11A, ARHGAP21, ARHGAP22, ARHGAP39, ARHGAP45, ARHGEF11, ARHGEF17, ARHGEF37, ARID1A, ASAP1, ASAP3, ASCL2, ASH1L, ASXL2, ATF7, ATF7-NPFF, ATN1, ATOSB, ATP2B1, ATXN7, ATXN7L2, AUTS2, AVPR2, BACH2, BAG3,
BAG6, BAIAP2L2, BAZ1A, BAZ1B, BCL3, BCL7C, BCLAF3, BCORL1, BDP1, BICRA, BIVM, BIVM-ERCC5, BOD1L1, BOP1, BRF1, BSN, BTBD7, BTK, BUD13, CACHD1, CACNG4, CAMK2B, CAMSAP1, CAMSAP3, CARHSP1,
CASC3, CASKIN1, CASS4, CBX4, CCDC6, CCDC61, CCDC85A, CCDC9, CCNB2, CCNO, CCNT1, CD163L1, CDC25B, CDC42BPG, CDCA3, CDCA5, CDK11A, CDK11B, CDK5RAP2, CDR2, CDT1, CENPA, CENPI, CENPT, CEP131,
CEP135, CEP164, CEP170B, CEP41, CEP72, CETN2, CGAS, CHAF1B, CHAMP1, CHERP, CHKB, CIT, CLASP1, CLASP2, CLEC16A, CLIC6, CLINT1, CLK1, CLK3, CNOT12, CNOT3, COBLL1, COIL, COL17A1, COL1A1,
CPAP, CPSF1, CRACD, CRACDL, CREBZF, CROCC, CRTC1, CRY1, CRYBG1, CRYBG3, CT83, CTNND1, CTR9, CUL9, CWC22, CXCL16, CYS1, DACT3, DCLK1, DCP1B, DCUN1D5, DDX23, DEF6, DGAT1, DGKZ,
DIAPH1, DIDO1, DISP2, DLG5, DNAAF2, DNAJB2, DOCK6, DONSON, DPYSL3, DRD4, DROSHA, DSP, DST, DTWD2, DUSP9, EHBP1L1, EI24, EIF2S1, EIF3A, EIF4ENIF1, ELAC1, ELL, EMD, ENOX2, EOMES,
EPB41L4B, EPS8L2, ERMP1, ESPL1, ESR1, ESR2, ETV6, EZHIP, FAF1, FAM117B, FBRS, FBRSL1, FBXO41, FHIP1B, FIP1L1, FKBP15, FLCN, FLNA, FOXK2, FOXO1, FRMD4B, FRY, GAS2L1, GATA2, GATA3,
GCSAM, GLCCI1, GLYR1, GMIP, GOLGA2, GON4L, GPRIN1, GRAMD1B, GRIN1, GRWD1, GTF2I, H1-3, H1-4, HDAC5, HDGFL3, HERC2, HEXD, HEXIM1, HIF1A, HIVEP2, HIVEP3, HMGN3, HNRNPK, HNRNPU, HNRNPUL1,
HOXD9, HPS3, HR, HSD17B11, HSF1, HTATSF1, HUWE1, ICE1, IFIH1, IFNAR2, IFRD1, INAVA, INF2, ING5, INO80C, INO80E, INPP5E, IPCEF1, IRF2BP1, IRF2BP2, IRF2BPL, IRS4, ITPKB, KANK3, KAT5,
KAT6B, KATNA1, KCNAB2, KCTD15, KDF1, KHNYN, KIAA1755, KIF13B, KIF1A, KIF1B, KIF1C, KIF26A, KIF3A, KIFC2, KLF3, KMT2A, KMT2B, KMT2C, KPNA1, KRI1, LATS1, LBR, LCA5, LCP2, LEMD3,
LHX2, LIMCH1, LUC7L2, LYSMD2, MACF1, MADD, MAFA, MAGI1, MAGI3, MAGIX, MAP1A, MAP1S, MAP2, MAP2K1, MAP3K1, MAP3K11, MAP3K2, MAP4, MAP7D1, MARVELD3, MAST1, MAST2, MAST3, MAST4, MATR3,
MECP2, MED14, MED9, MEF2D, METTL14, MFSD6, MIA3, MICAL3, MICALL2, MIDEAS, MIER1, MISP3, MKI67, MLLT6, MLXIPL, MMP14, MNX1, MPRIP, MSL1, MSX1, MTCL1, MTCL2, MTMR3, MTUS1, MTX1,
MVD, MYBBP1A, MYCBP2, MYH14, MYLK2, MYO18B, MYO1E, MYO1F, NAB2, NAIP, NCBP1, NCBP3, NCKAP5L, NCOA1, NCOA5, NCOR1, NCOR2, NDUFA7, NEFH, NEFM, NELFA, NFATC4, NFRKB, NHSL1, NKAP,
NKD1, NKD2, NKX2-5, NLGN2, NOLC1, NOM1, NOP2, NOP56, NOTO, NR1D1, NR2E3, NSD1, NSRP1, NUP93, OBSCN, OCIAD1, OGFRL1, OIP5, OPHN1, ORAI1, OTUD5, PAGE2, PAK4, PALLD, PALM,
PAPOLA, PARD3, PARD3B, PBRM1, PCF11, PCNX3, PCYT1A, PDE3B, PDHX, PDS5B, PDZD2, PEG10, PGR, PHC3, PHETA1, PHF3, PHF6, PHLDB1, PHLPP1, PHRF1, PIANP, PIN1, PITPNM1, PITPNM2, PKN3,
PLEKHA4, PLEKHA5, PLEKHG2, PLEKHG3, PLEKHN1, PLIN1, PLXDC2, PML, POLQ, POLR3C, PPHLN1, PPIG, PPIL4, PPIP5K2, PPP1R13B, PPP1R13L, PPP1R18, PPP1R1A, PPP1R1B, PPP1R1C, PPP2R5D, PRDM1, PRDM2, PROB1, PROSER2,
PRP4K, PRPF38B, PRR36, PRRC2C, PRRT3, PRUNE2, PSD2, PSIP1, PSMG1, PTPN5, PYGO2, RAB44, RAI1, RALA, RARA, RARG, RASAL3, RASGRP2, RASIP1, RBBP6, RBM10, RBM12B, RBM14, RBM15, RBM23,
RBM39, RBM4, RBM8A, RBMXL1, RCC1, RCOR1, RCSD1, RECQL4, REM2, RERE, REV3L, REXO1, RFTN1, RGS14, RILPL2, RIMBP2, RIN2, RIPK1, RLIM, RNF168, RNF217, RNPS1, RPAP1, RPGR, RPRD2,
RPS6, RPS6KA4, RRAD, RSBN1, RTEL1, RTKN, SACK1B, SACK1H, SAMD11, SAP130, SASH1, SATB2, SBK3, SBSPON, SCAF1, SCAF11, SCARF2, SCX, SECISBP2L, SET, SETD1A, SETD2, SETDB2, SFSWAP, SGIP1,
SH2B2, SHANK2, SHANK3, SHOX2, SHROOM2, SHROOM3, SIPA1L1, SIPA1L3, SIRT6, SLAIN2, SLBP, SLC12A5, SLC38A12, SLCO4A1, SLF2, SMARCC1, SMARCC2, SNIP1, SNPH, SNX11, SNX22, SOBP, SORBS2, SOWAHB, SOX9,
SP110, SPECC1, SPEG, SPEN, SPIRE1, SPTBN1, SRC, SRCAP, SRRM1, SRRM2, SRRT, SRSF1, SRSF10, SRSF11, SRSF2, SRSF3, SRSF4, SRSF6, SRSF9, SSTR5, STK11IP, STMN1, STMN2, STYXL2, SUN2,
SVIL, SYDE1, SYN1, SYNM, SYNPO, SYNPO2, SYNPO2L, TACC2, TAGAP, TAL1, TBC1D2B, TBC1D9, TBX18, TBX2, TBX21, TBX3, TCEA3, TERT, THOC2, THRAP3, TJAP1, TJP1, TJP2, TJP3, TMEM131,
TMEM201, TMEM237, TMPRSS13, TNFRSF1A, TNRC18, TNRC6A, TNRC6B, TNS1, TP53BP2, TP63, TPR, TRA2A, TRA2B, TRIM2, TRIM3, TRIOBP, TRIP12, TRPC6, TRRAP, TSC22D4, TTC31, TTC7A, TTN, UBAC1, UBE4B,
UBR5, UBXN7, UHRF1, ULK1, UNG, UNKL, USB1, USP2, USP20, USP30, USP34, USP36, USP42, USP6NL, VCPIP1, VPS13C, VPS35, WAC, WDR4, WEE1, WIPF1, WNK1, WRNIP1, XAF1, XBP1,
YLPM1, YTHDC1, ZBED4, ZBTB34, ZBTB37, ZBTB46, ZC3H12A, ZC3H13, ZC3H14, ZC3H18, ZC3H3, ZC3H7B, ZC3HAV1, ZDHHC5, ZDHHC8, ZFHX3, ZFP36, ZFP91, ZFPM1, ZMYM3, ZNF106, ZNF275, ZNF318, ZNF331, ZNF354A,
ZNF408, ZNF609, ZNF687, ZNF691, ZNF777, ZRSR2, ZSCAN29, ZZZ3
